Organism: Drosophila melanogaster
Source: Gene Ontology annotations
Aspect: biological process
Further genes annotated only to more specific terms: 330
Evidence codes: IDA direct assay; IGI genetic interaction; IMP mutant phenotype

Genes annotated directly (67):
- ab (abrupt): involved in, IMP PMID:31112748
- Amun (amun): involved in, IGI with Delta PMID:19448274
- bowl (brother of odd with entrails limited): involved in, IMP PMID:18701548
- bs (blistered): involved in, IMP PMID:9550715
- CHOp24 (CHOp24): involved in, IMP PMID:21886182
- cpa (capping protein alpha): involved in, IMP PMID:16887822
- cpb (capping protein beta): involved in, IMP PMID:16887822
- CtBP (C-terminal Binding Protein): involved in, IMP PMID:21078873
- ctp (cut up): involved in, IMP PMID:8628263
- CycE (Cyclin E): involved in, IGI with ab PMID:31112748
- Cyp9f2 (Cytochrome P450 9f2): involved in, IMP PMID:21164016
- dachs (dachs): involved in, IMP PMID:16735478
- dally (division abnormally delayed): involved in, IMP PMID:17055473
- dap (dacapo): involved in, IGI with ab PMID:31112748
- Ddc (Dopa decarboxylase): involved in, IMP PMID:21808060
- dop (drop out): involved in, IMP PMID:24803657
- Duox (Dual oxidase): involved in, IMP PMID:21808060
- dx (deltex): involved in, IMP PMID:19000840
- ebi (ebi): involved in, IGI with sd PMID:22041576; IGI with vg PMID:22041576; IGI with N PMID:22041576; IMP PMID:22041576
- eca (eclair): involved in, IMP PMID:21886182
- elB (elbow B): involved in, IMP PMID:14757638
- elgi (early girl): involved in, IMP PMID:30699121
- esg (escargot): involved in, IMP PMID:8620833
- fray (frayed): involved in, IMP PMID:23797875
- ft (fat): involved in, IMP PMID:23667559
- holn1 (hole-in-one): involved in, IMP PMID:22140578
- hui (hase und igel): involved in, IMP PMID:23749451
- hyd (hyperplastic discs): involved in, IMP PMID:28689657
- Irk1 (Inwardly rectifying potassium channel 1): involved in, IMP PMID:22949619
- Irk2 (Inwardly rectifying potassium channel 2): involved in, IMP PMID:22949619
- Irk3 (Inwardly rectifying potassium channel 3): involved in, IMP PMID:22949619
- kay (kayak): involved in, IMP PMID:16966382
- lin (lines): involved in, IMP PMID:18701548
- mir-306 (mir-306 stem loop): involved in, IGI with ab PMID:31112748
- mir-31a (mir-31a stem loop): involved in, IMP PMID:33007980
- mir-31b (mir-31b stem loop): involved in, IMP PMID:33007980
- Ndfip (Nedd4 family interacting protein): involved in, IMP PMID:20966964
- noc (no ocelli): involved in, IMP PMID:14757638
- Nop60B (Nucleolar protein at 60B): involved in, IMP PMID:20608977
- Notum (notum): involved in, IMP PMID:12000788
- Nup154 (Nucleoporin 154kD): involved in, IMP PMID:10511559
- Pax (Paxillin): involved in, IMP PMID:15657426
- pic (piccolo): involved in, IMP PMID:16428319
- ple (pale): involved in, IMP PMID:21808060
- Pp2B-14D (Protein phosphatase 2B at 14D): involved in, IMP PMID:16860743
- puf (puffyeye): involved in, IMP PMID:24173801
- pyd (polychaetoid): involved in, IMP PMID:21200027
- Rab5 (Rab5): involved in, IMP PMID:19000840
- Rack1 (Receptor of activated protein kinase C 1): involved in, IMP PMID:17584887
- RpS28a (Ribosomal protein S28a): involved in, IMP PMID:21164016
- Sb (Stubble): involved in, IMP PMID:23749451
- sd (scalloped): involved in, IMP PMID:21731746; IGI with vg PMID:9869643
- Sdb (SAXO downstream of blistered): involved in, IDA PMID:17028348
- Set2 (SET domain containing 2): involved in, IMP PMID:17560546
- Sin3A (Sin3A): involved in, IMP PMID:19825413
- Skp2 (S-phase kinase-associated protein 2): involved in, IMP PMID:23552694
- Smr (Smrter): involved in, IMP PMID:23213409
- Snx3 (Sorting nexin 3): involved in, IMP PMID:21725319; IMP PMID:21886182; IMP PMID:22041890
- Sox15 (Sox box protein 15): involved in, IGI with wg PMID:19176582; IMP PMID:19176582
- spdi (split discs): involved in, IMP PMID:21703590
- sxc (super sex combs): involved in, IMP PMID:19478141
- Vajk3 (Vajk3): involved in, IMP PMID:23749451
- vg (vestigial): involved in, IMP PMID:12485165; IGI with FB:FBgn0289712 PMID:16887822; IMP PMID:16950871; IGI with sd PMID:9869643
- wg (wingless): involved in, IGI with Sox15 PMID:19176582
- Wnk (Wnk kinase): involved in, IMP PMID:23797875
- zfh2 (Zn finger homeodomain 2): involved in, IMP PMID:23811114
- zld (zelda): involved in, IMP PMID:23891688

GO term: wing disc development
Progression of the wing disc over time, from its initial formation through to its metamorphosis to form adult structures including the wing hinge, wing blade and pleura.
Identifier: GO:0035220
Parent terms: is a imaginal disc development
Child terms with annotated genes: wing disc morphogenesis (294); notum development (9); wing disc pattern formation (82); determination of wing disc primordium (1); wing and notum subfield formation (13)
